# crescentic

Organism: Homo sapiens
Source: Harmonizome dataset GeneRIF Biological Term Annotations
Set type: biological term
Association: gene-biological term associations from literature-supported statements describing functions of genes
Measurement: association by literature curation

Genes (12):
- TNFRSF6B (TNF receptor superfamily member 6b)
- CCR2 (C-C motif chemokine receptor 2)
- TGFB1 (transforming growth factor beta 1)
- ANKRD1 (ankyrin repeat domain 1)
- CCL2 (C-C motif chemokine ligand 2)
- KIT (KIT proto-oncogene, receptor tyrosine kinase)
- WT1 (WT1 transcription factor)
- STAT3 (signal transducer and activator of transcription 3)
- GREM1 (gremlin 1, DAN family BMP antagonist)
- KITLG (KIT ligand)
- NPHS1 (NPHS1 adhesion molecule, nephrin)
- MIR155 (microRNA 155)
